Organism: Homo sapiens
Source: Enrichr library Rummagene transcription factors
Set type: gene sets mined from supplementary tables of open-access papers
Resource: https://rummagene.com/

Genes (66):
- ABR (ABR activator of RhoGEF and GTPase)
- ADAR (adenosine deaminase RNA specific)
- AP2B1 (adaptor related protein complex 2 subunit beta 1)
- ARHGEF12 (Rho guanine nucleotide exchange factor 12)
- ARHGEF7 (Rho guanine nucleotide exchange factor 7)
- BSDC1 (BSD domain containing 1)
- CADM2 (cell adhesion molecule 2)
- CD2AP (CD2 associated protein)
- CEBPB (CCAAT enhancer binding protein beta)
- CERK (ceramide kinase)
- CLCN5 (Cl-/H+ antiporter 5)
- CMTR1 (cap methyltransferase 1)
- CORO2B (coronin 2B)
- CRTAC1 (cartilage acidic protein 1)
- DENND4A (DENN domain containing 4A)
- DENND4B (DENN domain containing 4B)
- DENND5A (DENN domain containing 5A)
- DVL1 (dishevelled segment polarity protein 1)
- DVL1P1 (dishevelled segment polarity protein 1 pseudogene 1)
- ELL2 (elongation factor for RNA polymerase II 2)
- ELOVL5 (ELOVL fatty acid elongase 5)
- EPB41L3 (erythrocyte membrane protein band 4.1 like 3)
- FAM167A (family with sequence similarity 167 member A)
- FBXO34 (F-box protein 34)
- FBXO42 (F-box protein 42)
- HID1 (HID1 domain containing)
- IRGQ (immunity related GTPase Q)
- JADE1 (jade family PHD finger 1)
- LCP1 (lymphocyte cytosolic protein 1)
- LDAH (lipid droplet associated hydrolase)
- LENG8 (leukocyte receptor cluster member 8)
- MAP1B (microtubule associated protein 1B)
- MAP3K14 (mitogen-activated protein kinase kinase kinase 14)
- MAPRE2 (microtubule associated protein RP/EB family member 2)
- MEF2D (myocyte enhancer factor 2D)
- MFN2 (mitofusin 2)
- MPP2 (MAGUK p55 scaffold protein 2)
- MYH10 (myosin heavy chain 10)
- NBR1 (NBR1 autophagy cargo receptor)
- NCDN (neurochondrin)
- NDRG4 (NDRG family member 4)
- NRG1 (neuregulin 1)
- PAN2 (poly(A) specific ribonuclease subunit PAN2)
- PDE7A (phosphodiesterase 7A)
- PDXK (pyridoxal kinase)
- PPM1A (protein phosphatase, Mg2+/Mn2+ dependent 1A)
- PPP1R12C (protein phosphatase 1 regulatory subunit 12C)
- PPP2R5C (protein phosphatase 2 regulatory subunit B'gamma)
- PURB (purine rich element binding protein B)
- RAB11FIP3 (RAB11 family interacting protein 3)
- RAB6B (RAB6B, member RAS oncogene family)
- SCAMP5 (secretory carrier membrane protein 5)
- SPAG9 (sperm associated antigen 9)
- STIM2 (stromal interaction molecule 2)
- SYNGR1 (synaptogyrin 1)
- SYP (synaptophysin)
- SYT11 (synaptotagmin 11)
- TNFRSF21 (TNF receptor superfamily member 21)
- UBE2O (ubiquitin conjugating enzyme E2 O)
- UBE4A (ubiquitination factor E4A)
- UBQLN1 (ubiquilin 1)
- YWHAG (tyrosine 3-monooxygenase/tryptophan 5-monooxygenase activation protein gamma)
- YWHAZ (tyrosine 3-monooxygenase/tryptophan 5-monooxygenase activation protein zeta)
- ZNF266 (zinc finger protein 266)
- ZNF561 (zinc finger protein 561)
- ZNF562 (zinc finger protein 562)

Gene list: PMC7940623-41467 2021 21725 MOESM11 ESM.xlsx-Extended Data Table 9 regulons-NFE2L1 Extended NFE2L1
Study: PMC7940623
